# calcium-independent phospholipase A2 activity

Organism: Homo sapiens
Source: Harmonizome dataset GO Molecular Function Annotations 2023
Set type: molecular function
Association: gene-molecular function associations from curated gene annotations
Measurement: association by literature curation

Catalysis of the reaction: phosphatidylcholine + H2O = 1-acylglycerophosphocholine + a carboxylate. This reaction does not require Ca2+. (Gene Ontology, GO_0047499)

Genes (8):
- PLA2G4C (phospholipase A2 group IVC)
- PNPLA8 (patatin like domain 8, phospholipase A2)
- PLA2G5 (phospholipase A2 group V)
- PLA2G15 (phospholipase A2 group XV)
- PLA2G7 (phospholipase A2 group VII)
- PLA2G6 (phospholipase A2 group VI)
- PLA2G4A (phospholipase A2 group IVA)
- PRDX6 (peroxiredoxin 6)

Link: http://amigo.geneontology.org/amigo/term/GO:0047499
